CUCACCC
Homo sapiens, miEAA, miRBase Seed family mature

microRNAs (2):
hsa-miR-6784-3p, hsa-miR-6862-3p
